Organism: Mus musculus
Source: CellMarker 2.0
Tissue: Artery
Condition: normal

Marker genes (7):
- Adgre1 (adhesion G protein-coupled receptor E1): reported as F4/80; experiment (PMID 12618265, 19173740, 23061826, 27830026, 31883835, 32689904)
- Lgals3 (lectin, galactose binding, soluble 3): experiment (PMID 32962412)
- Mafb (MAF bZIP transcription factor B): experiment (PMID 32689904)
- Fcgr1 (Fc receptor, IgG, high affinity I): experiment (PMID 32689904)
- Cd68 (CD68 antigen): experiment (PMID 29129602, 35023642); review (PMID 35109673)
- Ly6c1 (lymphocyte antigen 6 family member C1): experiment (PMID 32962412)
- Csf1r (colony stimulating factor 1 receptor): experiment (PMID 32689904)

Cell type: Macrophage, Artery
Cell Ontology: CL:0000235
Papers: CCR5 deficiency is not protective in the early stages of atherogenesis in apoE knockout mice. Atherosclerosis 2003 (PMID 12618265) | Impact of interleukin-6 on hypoxia-induced pulmonary hypertension and lung inflammation in mice. Respiratory research 2009 (PMID 19173740) | Strain variation in response to lung ischemia: role of MMP-12. Respiratory research 2012 (PMID 23061826) | Puerarin inhibits cardiac fibrosis via monocyte chemoattractant protein (MCP)-1 and the transforming growth factor-beta1 (TGF-beta1) pathway in myocardial infarction mice. American journal of translational research 2016 (PMID 27830026) | Standardized fraction of Xylocarpus moluccensis fruits improve vascular relaxation and plaque stability in dyslipidemic models of atherosclerosis. Journal of ethnopharmacology 2017 (PMID 29129602) | Arterial Sca1 + Vascular Stem Cells Generate De Novo Smooth Muscle for Artery Repair and Regeneration. Cell stem cell 2019 (PMID 31883835) | Impact of Local Alloimmunity and Recipient Cells in Transplant Arteriosclerosis. Circulation research 2020 (PMID 32689904) | How Single-Cell Technologies Have Provided New Insights Into Atherosclerosis. Arteriosclerosis, thrombosis, and vascular biology 2022 (PMID 35109673)
